Organism: Homo sapiens
Source: Enrichr library Rummagene transcription factors
Set type: gene sets mined from supplementary tables of open-access papers
Resource: https://rummagene.com/

Genes (27):
CBFB, ZBTB2, ADNP, ZNF324B, ZNF592, AHCTF1, ZBTB35, HIC2, ESRRA, ZNF687, NR2F2, TP53, CUX1, YY1, ZBTB33, TP73, RBPJ, ZNF24, ZNF324, RFX1, ZNF639, USF2, RCOR2, ZBTB25, TFCP2,
CIZ1, ZFHX4

Gene list: PMC10117376-hmg-2022-ce-00467 R1-Sollis-Supptables ddac311.xlsx-TS7 TFs In TBR1 interactome-Table S7 Transcription Factors Identified In The TBR1 Interactome TBR1
Study: PMC10117376
